EphB6 (EPH receptor B6)
Homo sapiens, KEA3, NetworKIN library

Content: substrates predicted by NetworKIN

Predicted substrates (26):
CRK, CALR, EFNB2, PIK3R1, SHE, EPHB6, WASL, EPHA8, EFNB1, CBL, RASA1, EPHA3, SRC, EPHB1, NCK2, EPHB3, LYN, EPHA1, EPHB4, GRB2, KDR, TIAM1, ACP1, DNM1, CRKL,
EPHA4
